core promoter proximal region DNA binding (GO:0001159)
Saccharomyces cerevisiae, YeastEnrichr library GO Molecular Function 2018

Set type: genes annotated to a Gene Ontology molecular function

Genes (12):
ACE2, AFT1, ARG80, ASH1, CRZ1, MAC1, MET31, MET32, MSN2, MSN4, RAP1, ROX1
